# mannan binding

Organism: Homo sapiens
Source: Gene Ontology annotations
Aspect: molecular function
Evidence codes: IDA direct assay

Binding to mannan.

Genes annotated directly (2):
- FCN2 (ficolin 2): enables, IDA PMID:8576206
- REG4 (regenerating family member 4): enables, IDA PMID:20692269

Identifier: GO:2001065
Parent terms: is a polysaccharide binding
